Organism: Caenorhabditis elegans
Source: Gene Ontology annotations
Aspect: biological process
Evidence codes: IBA biological aspect of ancestor; IDA direct assay; IEA electronic annotation; ISS sequence or structural similarity

Genes annotated directly (11):
- C50B6.7 (Alpha-amylase): involved in, IEA; IBA
- cts-1 (putative citrate synthase, mitochondrial): involved in, ISS; IBA
- F08F8.7 (Ribulose-phosphate 3-epimerase): involved in, IEA; IBA
- hex-1 (Beta-hexosaminidase A): involved in, IDA PMID:17636254; IEA
- hex-2 (beta-N-acetylhexosaminidase): involved in, IDA PMID:17636254; IEA
- hex-3 (beta-N-acetylhexosaminidase): involved in, IDA PMID:17636254; IEA
- hex-4 (beta-N-acetylhexosaminidase): involved in, IDA PMID:17636254; IEA
- hex-5 (beta-N-acetylhexosaminidase): involved in, IDA PMID:17636254; IEA
- ipgm-1 (2,3-bisphosphoglycerate-independent phosphoglycerate mutase): involved in, IDA PMID:15234973; IBA
- parg-1 (Poly(ADP-ribose) glycohydrolase 1;poly(ADP-ribose) glycohydrolase): involved in, IEA; ISS
- pgm-1 (phosphoglucomutase (alpha-D-glucose-1,6-bisphosphate-dependent)): involved in, IEA; IBA

Genes annotated directly: involved in, IEA (124):
aagr-1 aagr-2 aagr-3 aagr-4 agl-1 aman-1 aman-2 aman-3 atgp-1 atgp-2 B0205.4 B0495.5 bgal-1 bgal-2 bre-4 C01B4.6 C05C8.7 C06E1.7 C14C6.3 C17A2.4 C18G1.8 C33G3.4 C47E12.3 C50D2.7 C55B6.1
chhy-1 chil-1 chil-10 chil-11 chil-12 chil-13 chil-15 chil-16 chil-17 chil-18 chil-19 chil-2 chil-21 chil-22 chil-23 chil-24 chil-25 chil-26 chil-27 chil-3 chil-4 chil-5 chil-6 chil-7 chil-8
chil-9 cht-1 cht-2 cht-3 cht-4 dpy-19 EGAP9.3 F10C2.5 F11A5.5 F17B5.6 F26D11.1 F31F4.11 F31F4.17 F41D3.6 fut-2 gana-1 gfat-1 gfat-2 gpdh-1 gpdh-2 hpo-13 hxk-1 hxk-2 hxk-3 K08F9.3
klo-1 klo-2 lgx-1 lmd-4 lmd-5 mans-1 mans-2 mans-3 mans-4 mogs-1 parg-2 pgm-2 pgm-3 phka-1 phkb-1 prx-5 pygl-1 R03E9.2 R08D7.7 R08F11.1 R09D1.14 R11F4.1 shpk-1 sqv-3 svh-11
T01C4.8 T03F6.3 T04A8.7 T19H5.6 T26E4.3 T26E4.4 T26H5.8 T28A8.2 T28F2.1 tag-96 tald-1 tre-1 tre-2 tre-3 tre-4 tre-5 W03G11.3 W07G4.2 Y105E8B.9 Y19D10A.16 Y57G11C.3 Y71H2AM.14 ZC506.1 ZK632.4

Genes annotated directly: involved in, IBA (7):
glct-1, glct-2, glct-3, glct-4, glct-5, glct-6, sqv-8

Further genes annotated to more specific terms (104):
- tps-2 (Alpha,alpha-trehalose-phosphate synthase;Trehalose-6-phosphate phosphatase C-terminal domain-containing protein)
- oac-42 (Acyl_transf_3 domain-containing protein;Acyltransferase 3 domain-containing protein)
- oac-35 (Acyl_transf_3 domain-containing protein)
- oac-8 (Acyl_transf_3 domain-containing protein)
- oac-16 (Acyl_transf_3 domain-containing protein)
- oac-1 (Acyltransferase)
- W02H5.8 (Triokinase/FMN cyclase)
- gpd-4 (Glyceraldehyde-3-phosphate dehydrogenase 4)
- oac-48 (Acyl_transf_3 domain-containing protein)
- pyk-2 (Pyruvate kinase)
- oac-13 (Acyl_transf_3 domain-containing protein)
- oac-59 (Acyl_transf_3 domain-containing protein)
- atg-3 (Ubiquitin-like-conjugating enzyme ATG3)
- fut-1 (Alpha-(1,3)-fucosyltransferase fut-1)
- dhs-21 (L-xylulose reductase)
- gyg-1 (Glycogenin-1)
- T22G5.1 (GP-PDE domain-containing protein)
- oac-40 (Acyltransferase)
- aldo-1 (Fructose-bisphosphate aldolase 1)
- oac-4 (Acyl_transf_3 domain-containing protein)
- pyk-1 (Pyruvate kinase)
- oac-43 (Acyl_transf_3 domain-containing protein)
- oac-15 (Acyltransferase)
- tpi-1 (Triosephosphate isomerase)
- atg-2 (Autophagy-related protein 2)
- phkg-1 (Protein kinase domain-containing protein;phosphorylase kinase)
- oac-38 (Acyl_transf_3 domain-containing protein)
- ogt-1 (UDP-N-acetylglucosamine--peptide N-acetylglucosaminyltransferase;protein O-GlcNAc transferase)
- oac-45 (Acyl_transf_3 domain-containing protein)
- oac-52 (Acyl_transf_3 domain-containing protein)
- F07A11.5 (Ribokinase)
- bus-1 (Acyltransferase)
- oac-2 (Acyltransferase)
- oac-23 (Acyl_transf_3 domain-containing protein)
- rpia-1 (Probable-ribose 5-phosphate isomerase)
- gob-1 (Trehalose-phosphatase)
- atg-18 (Autophagy-related protein 18)
- gly-20 (Alpha-1,6-mannosyl-glycoprotein 2-beta-N-acetylglucosaminyltransferase)
- oac-51 (Acyl_transf_3 domain-containing protein;SGNH domain-containing protein)
- oac-44 (Acyl_transf_3 domain-containing protein)
- pck-2 (Phosphoenolpyruvate carboxykinase)
- oac-19 (Acyl_transf_3 domain-containing protein)
- oac-12 (Acyl_transf_3 domain-containing protein)
- oac-25 (Acyl_transf_3 domain-containing protein)
- gsy-1 (Glycogen)
- pfk-1.2 (ATP-dependent 6-phosphofructokinase 2)
- oac-17 (Acyl_transf_3 domain-containing protein)
- pck-1 (Phosphoenolpyruvate carboxykinase)
- R04B5.5 (Sorbitol dehydrogenase)
- oac-27 (Acyltransferase)
- oac-37 (Acyltransferase)
- R04B5.6 (Sorbitol dehydrogenase)
- oac-41 (Acyltransferase)
- gpi-1 (Glucose-6-phosphate isomerase)
- oac-56 (Acyltransferase)
- F52B11.2 (putative phosphomannomutase)
- pfk-1.1 (ATP-dependent 6-phosphofructokinase 1)
- D1005.2 (UTP--glucose-1-phosphate uridylyltransferase)
- gpd-3 (Glyceraldehyde-3-phosphate dehydrogenase 3)
- epg-6 (Ectopic P granules protein 6)
- oac-30 (Acyltransferase)
- enol-1 (Enolase)
- gspd-1 (Glucose-6-phosphate 1-dehydrogenase)
- oac-49 (Acyl_transf_3 domain-containing protein)
- oac-21 (Acyl_transf_3 domain-containing protein)
- mpdu-1 (Mannose-P-dolichol utilization defect 1 protein homolog)
- oac-57 (Acyl_transf_3 domain-containing protein)
- oga-1 (protein O-GlcNAcase)
- bre-5 (Beta-1,3-galactosyltransferase bre-5;Hexosyltransferase)
- oac-11 (Acyl_transf_3 domain-containing protein)
- atg-10 (Ubiquitin-like-conjugating enzyme ATG10)
- oac-34 (Acyl_transf_3 domain-containing protein)
- T12B3.3 (GP-PDE domain-containing protein)
- gpdh-3 (putative glycerol-3-phosphate dehydrogenase, mitochondrial)
- pqm-1 (Zinc finger transcription factor pqm-1)
- oac-58 (Acyl_transf_3 domain-containing protein;Acyltransferase 3 domain-containing protein)
- epg-7 (Autophagy-related protein 11 C-terminal domain-containing protein)
- rml-1 (UTP--glucose-1-phosphate uridylyltransferase)
- rml-3 (dTDP-4-dehydrorhamnose 3,5-epimerase)
- D2085.7 (Integrase)
- oac-10 (Acyltransferase)
- gpd-1 (Glyceraldehyde-3-phosphate dehydrogenase 1)
- glf-1 (Amine oxidase domain-containing protein)
- oac-22 (Acyl_transf_3 domain-containing protein)
- oac-28 (Acyl_transf_3 domain-containing protein)
- oac-26 (Acyl_transf_3 domain-containing protein)
- lgg-3 (Ubiquitin-like protein atg-12)
- gpd-2 (Glyceraldehyde-3-phosphate dehydrogenase 2)
- oac-36 (Acyl_transf_3 domain-containing protein)
- sqv-1 (UDP-glucuronate decarboxylase)
- bre-3 (Beta-1,4-mannosyltransferase bre-3)
- ZK1058.3 (putative galactose-1-phosphate uridylyltransferase)
- ZC155.4 (GP-PDE domain-containing protein)
- icl-1 (Malate synthase)
- pyc-1 (Pyruvate carboxylase 1;Pyruvate carboxylase subunit B)
- pgk-1 (putative phosphoglycerate kinase)
- tps-1 (Alpha,alpha-trehalose-phosphate synthase)
- gyg-2 (glycogenin glucosyltransferase)
- oac-29 (Acyl_transf_3 domain-containing protein)
- gale-1 (UDP-glucose 4-epimerase)
- mcp-1 (GDP-D-glucose phosphorylase 1)
- pck-3 (phosphoenolpyruvate carboxykinase (GTP))
- aldo-2 (Fructose-bisphosphate aldolase 2)
- oac-24 (Acyltransferase)

GO term: carbohydrate metabolic process
The chemical reactions and pathways involving carbohydrates, any of a group of organic compounds based of the general formula Cx(H2O)y.
Identifier: GO:0005975
Synonyms: carbohydrate metabolism
Parent terms: is a primary metabolic process
Child terms with annotated genes: polysaccharide metabolic process (72); monosaccharide metabolic process (39); hexitol metabolic process (2); glycerol metabolic process (7); glyoxylate cycle (1); oligosaccharide metabolic process (13); carbohydrate biosynthetic process (68); carbohydrate catabolic process (50); carbohydrate phosphorylation (2)
